Organism: Homo sapiens
Source: Probes & Drugs

Targets (14):
- HTR1A (5-hydroxytryptamine receptor 1A): biochemical pActivity 5.99
- HTR1B (5-hydroxytryptamine receptor 1B): biochemical pActivity 5.99
- HTR1D (5-hydroxytryptamine receptor 1D): biochemical pActivity 5.99
- HTR1F (5-hydroxytryptamine receptor 1F): biochemical pActivity 5.99
- HTR2A (5-hydroxytryptamine receptor 2A): biochemical pActivity 5.28
- HTR2B (5-hydroxytryptamine receptor 2B): biochemical pActivity 5.28
- HTR2C (5-hydroxytryptamine receptor 2C): biochemical pActivity 5.28
- HTR3A (5-hydroxytryptamine receptor 3A): biochemical pActivity 6.83
- HTR3B (5-hydroxytryptamine receptor 3B): biochemical pActivity 6.83
- HTR4 (5-hydroxytryptamine receptor 4): biochemical pActivity 6.83
- HTR5A (5-hydroxytryptamine receptor 5A): biochemical pActivity 6.83
- HTR5BP (5-hydroxytryptamine receptor 5B, pseudogene): biochemical pActivity 6.83
- HTR6 (5-hydroxytryptamine receptor 6): biochemical pActivity 6.83
- HTR7 (5-hydroxytryptamine receptor 7): biochemical pActivity 6.83

Compound: PD008848
